# b18

Organism: Homo sapiens
Source: Enrichr library Jensen TISSUES
Set type: genes or proteins expressed in a tissue or cell type
Resource: http://tissues.jensenlab.org/

Genes (14):
NDUFB9, TNN, SNORD22, MPV17, URI1, MPI, SSNA1, CLTRN, NPB, NDUFA6, MAGEB18, NDUFB4, PDCD7, MRAP
